Phenotype: resistance to chemicals: increased (4-fluorophenylalanine)
Species: Saccharomyces cerevisiae S288C
Database: Saccharomyces Genome Database phenotype annotations
Parent terms: is a resistance to chemicals: increased

Genes whose perturbation gives this phenotype (2):
- SHR3 (Shr3p): null, classical genetics PMID:9409822; unspecified, classical genetics PMID:5541525
- ARO4 (3-deoxy-7-phosphoheptulonate synthase ARO4): activation, heterozygous diploid, tyrosine (1mg/ml), increased resistance to phenylalanine analog PFP relative to wt if the medium is supplemented with t PMID:1723662
